# nuclear pore

Organism: Drosophila melanogaster
Source: Gene Ontology annotations
Aspect: cellular component
Evidence codes: IBA biological aspect of ancestor; IDA direct assay; IEA electronic annotation; IMP mutant phenotype; IPI physical interaction; ISS sequence or structural similarity; NAS non-traceable author statement

A protein complex providing a discrete opening in the nuclear envelope of a eukaryotic cell, where the inner and outer nuclear membranes are joined.

Genes annotated directly (38):
- Nup58 (Nucleoporin 58kD): part of, NAS PMID:35563762; IEA; ISS; IBA
- Aladin (aladin): part of, NAS PMID:35563762; ISS; IBA; IEA
- mbo (members only): part of, IDA PMID:14638854; NAS PMID:35563762; IBA; IEA; 1 more
- e(y)2 (enhancer of yellow 2): part of, IDA PMID:18034162; IEA
- Nup93-2 (Nucleoporin 93kD-2): part of, NAS PMID:35563762; IEA; IBA
- Ulp1 (Ulp1): part of, IDA PMID:15294908
- Gp210 (Glycoprotein 210 kDa): part of, IDA PMID:2517292; NAS PMID:35563762; IDA PMID:3919018; IBA; 1 more
- Nup154 (Nucleoporin 154kD): part of, IDA (part of invertebrate nurse cell) PMID:17410542; NAS PMID:35563762; IEA
- Nup54 (Nucleoporin 54kD): part of, NAS PMID:35563762; IEA; ISS
- Nup160 (Nucleoporin 160kD): part of, IDA PMID:19197064; NAS PMID:35563762; IBA; IEA
- Rae1 (Rae1): part of, IPI with Nup98-96 PMID:21874015; NAS PMID:35563762; IBA
- Ranbp16 (Ranbp16): part of, ISS; IBA
- Nup358 (Nucleoporin 358kD): part of, NAS PMID:35563762; IBA; IEA
- emb (embargoed): part of, IMP PMID:14638854
- Nup133 (Nucleoporin 133kD): part of, NAS PMID:35563762; IEA
- Nup98-96 (Nucleoporin 98-96kD): part of, IPI with Rae1 PMID:21874015; IDA PMID:25197089; NAS PMID:35563762; IEA
- Nup93-1 (Nucleoporin 93kD-1): part of, IDA PMID:31784359; NAS PMID:35563762; IEA; IBA
- Gle1 (Gle1 RNA export mediator): part of, NAS PMID:35563762; IEA; ISS
- Nup37 (Nucleoporin 37kD): part of, NAS PMID:35563762; IEA
- xmas (xmas): part of, IDA PMID:18034162
- Nup62 (Nucleoporin 62kD): part of, NAS PMID:35563762; IEA
- Orc3 (Origin recognition complex subunit 3): part of, IDA PMID:27016737
- Nup188 (Nucleoporin 188kDa): part of, NAS PMID:35563762; IEA
- Orc4 (Origin recognition complex subunit 4): part of, IDA PMID:27016737
- Nup44A (Nucleoporin at 44A): part of, NAS PMID:35563762
- Nup50 (Nucleoporin 50kD): part of, NAS PMID:35563762; IEA; IBA
- Nup35 (Nucleoporin 35kDa): part of, NAS PMID:35563762; IEA
- Nup153 (Nucleoporin 153kD): part of, NAS PMID:35563762; IBA; IEA
- Nup75 (Nucleoporin 75kD): part of, NAS PMID:35563762; IEA
- gcl (germ cell-less): part of, IDA PMID:7958883
- Nup43 (Nucleoporin 43kD): part of, NAS PMID:35563762
- Mgtor (Megator): part of, IDA PMID:12027452; IDA PMID:22855526; IDA PMID:31913420; NAS PMID:35563762; 3 more
- Nup205 (Nucleoporin 205kD): part of, NAS PMID:35563762; IEA
- Ndc1 (Nuclear division cycle 1): part of, NAS PMID:35563762; IEA; ISS PMID:16779818
- Nup107 (Nucleoporin 107kD): part of, IDA PMID:31784359; NAS PMID:35563762; IEA
- Nup214 (Nucleoporin 214kD): part of, IMP PMID:14638854; IDA PMID:17682050; NAS PMID:35563762; IBA; 1 more
- Sec13 (Secretory 13): part of, NAS PMID:35563762; IEA
- Elys (elys): part of, IDA PMID:28472469; NAS PMID:35563762; IEA

Genes annotated directly: part of, IBA (8):
- CG13137 (uncharacterized protein)
- dsx-c73A (doublesex cognate 73A)
- Ran-like (Ran-like)
- CG12782 (uncharacterized protein)
- RanBP3 (Ran binding protein 3)
- CG42390 (uncharacterized protein)
- CG14712 (uncharacterized protein)
- Ran (Ran)

Genes annotated directly: part of, IEA (5):
- CG1421 (uncharacterized protein)
- CG18787 (uncharacterized protein)
- CG18789 (uncharacterized protein)
- e(y)2b (enhancer of yellow 2b)
- Sgf11 (SAGA associated factor 11kDa)

Further genes annotated to more specific terms (5):
CG43711 Dbp80 Ntf-2 Ntf-2r Nxt1

Identifier: GO:0005643
Synonyms: NPC; nuclear pore complex; nucleopore
Parent terms: is a nuclear protein-containing complex; part of nuclear envelope
Child terms with annotated genes: nuclear pore outer ring (8); nuclear pore inner ring (4); nuclear pore central transport channel (8); nuclear pore cytoplasmic filaments (4); nuclear pore nuclear basket (4); nuclear pore transmembrane ring (2)
